Gene list: regulation of border follicle cell delamination (GO:0030710)
Species: Drosophila melanogaster
Database: FlyEnrichr library GO Biological Process GeneRIF Predicted zscore
Set type: genes predicted for the term from their co-expression with genes already linked to it

Genes (14):
Rac1 Rab11 Arf1 Ge-1 Nct Pabp2 cg ncd Vang CycY ena spi Akap200 pav
